Organism: Homo sapiens
Source: ChEA3 tissue library, endocrine glands
Content: genes co-expressed with the factor in samples of this tissue

Co-expressed genes (300):
IFNE, SIPA1L2, FAM20A, TGFA, XPR1, MRC2, GALNT7, PARP4, CSGALNACT2, TRIM22, EDEM1, FMNL2, CTSC, TM4SF1, PARP14, MED13, DUSP5, OSBPL10, KCNN4, DPYSL3, UACA, HIP1, STK38, ZHX2, CLDN1,
ARHGEF2, SAMD4A, HMGA2, CD44, KCNQ3, PTCHD4, ZNF860, PPP4R1, TANC1, LAMC1, MARCHF7, ZMAT3, ANXA1, TMCC3, CCND1, EPHA4, SLPI, NT5E, STK32A, HAPLN3, ADPGK, GABRB2, ASCC3, MET, MECOM,
RP11-488L18.4, RUNX1, NELL2, MEX3C, SPRING1, XPO1, RYK, ITPR3, TREM1, ASAP2, DPY19L1, SFPQ, CHST2, SORCS2, DOCK9, PLOD2, FN1, FGF1, TET3, RASA3, IGF2R, DUSP6, APAF1, IFNWP19, MAP4K4,
ZNF300, SLC39A10, NECTIN3, SCEL, FYN, MFHAS1, ARHGAP23, SPRED1, EPS8, LYST, PELI1, ADGRE5, ITGB4, GPCPD1, CCDC14, TGFBR1, MSN, TAS2R3, RASA1, BMAL1, SHROOM4, GPBP1L1, FZD6, PLAU, PTPRE,
SNX25, RAD23B, GPA33, NFKBIZ, RP13-104F24.1, CDC25B, SCARA3, BTBD1, CDK17, FBXW7, TBC1D2, EHBP1L1, RBM33, BICD1, COL8A2, ULBP1, TNKS, TP53INP1, ACOT12, PROS1, TNIK, SLC35F2, GPRC5C, LAMB3, UAP1,
ACVR1, C1GALT1P1, TIAM1, ALK, NET1, STK24, MAP3K7, CRLF1, LAMB1, HDAC9, FCHO2, ANKS6, SEPTIN11, MAP3K1, DERL1, DIS3, OGT, PRRC2C, LYN, SPRED2, RHBDF1, BRAF, C15orf62, SYTL5, SDC1,
SLC15A4, EFR3A, HEATR1, SQOR, RP11-437B10.1, MFGE8, ATF7IP, IKBIP, PLCG2, PRSS12, NRIP1, RBBP6, CFH, RP11-578O24.2, TAS2R6P, PLK2, ZMYM4, NBAS, NUP98, SEC23IP, MACF1, NEK6, MICAL2, IGSF1, ST3GAL5,
PRKCI, OTULINL, CNIH3, PLCB4, ZDHHC20, ETV4, HK2, PKP4, SULF1, ERBIN, IQGAP1, FAM111A, CTSH, RNF146, RP11-174F8.1, CTC-471F3.5, STING1, TMC6, CYBA, PRICKLE1, NOD1, ALG13, CNTRL, DEGS1, DIDO1,
ADAM10, PRSS23, SLIT1, ARHGAP19, CEP170, MYSM1, DGAT2L6, ITGB5, RGPD6, CAVIN1, ZNF782, MYO1E, OR7E2P, SLFN12, SLC22A31, KIRREL1, TMEM183A, ADK, CFI, KDM4C, SLC27A6, RPL7L1P12, ETS1, HS6ST2, NBPF15,
CERKL, MXRA5, EEF2, CYSLTR2, FOXQ1, DTX4, RAP1AP, LRCH1, DCBLD2, SCAF8, AIDA, RPS20, IKZF2, TMEM92, UBE2E1, SNX32, CERS1, SDC4, NONOP2, XXBAC-B562F10.11, SFTPB, TEAD1, GREB1L, FBXO28, LRP4,
WAPL, EFNB2, CNGB3, NSD2, UPP1, TAS2R5, AF131215.1, RP3-525L6.2, ABCA12, PTK7, OPN5, EEIG2, TRPC5, NPM1, DNA2, RAP2A, AC005042.2, DCAF13P3, IFNA1, NRP2, PAQR6, TNFRSF10B, ANAPC1, AGRN, SLC20A1,
SEC16A, AGR2, SMCHD1, VIM, BNIP2, OR7E13P, RUNX2, ZNF721, QSOX2, TP53BP1, HEATR9, ZNF207, TET2, LGALS3, PCF11, LAMA1, OMG, SERPINB8, BAZ1A, DOCK4, SLC6A6, EGFR, DENND5A, GGT3P, RARA

Transcription factor: NFE2L3 (NFE2 like bZIP transcription factor 3)
